Permanent atrial fibrillation
Homo sapiens, Human Phenotype Ontology gene annotations

Atrial fibrillation (AF) that cannot be successfully terminated by cardioversion, and longstanding (more than 1 year) AF, where cardioversion is not indicated or has not been attempted, is termed permanent.

Identifier: HP:0004754
Parent terms: is a Atrial fibrillation

Genes with this phenotype in their diseases (10):
- FLNC (filamin C): hypertrophic cardiomyopathy 26 (OMIM:617047, 2/21)
- KCNQ1 (potassium voltage-gated channel subfamily Q member 1): atrial fibrillation, familial, 3 (OMIM:607554, 18/22)
- MYL4 (myosin light chain 4): atrial fibrillation, familial, 18 (OMIM:617280, 3/6)
- KCNE2 (potassium voltage-gated channel subfamily E regulatory subunit 2): familial atrial fibrillation 4 (OMIM:611493, 1/10)
- KCNA5 (potassium voltage-gated channel subfamily A member 5): atrial fibrillation, familial, 7 (OMIM:612240, 9/19)
- EMD (emerin): dilated cardiomyopathy 3C (OMIM:301163, 1/1)
- KCNJ2 (potassium inwardly rectifying channel subfamily J member 2): atrial fibrillation, familial, 9 (OMIM:613980, 2/7)
- KCNJ5 (potassium inwardly rectifying channel subfamily J member 5): long QT syndrome 13 (OMIM:613485, 3/11)
- SCN3B (sodium voltage-gated channel beta subunit 3): Brugada syndrome 7 (OMIM:613120, 2/3)
- SCN5A (sodium voltage-gated channel alpha subunit 5): familial atrial fibrillation 10 (OMIM:614022, 1/2)
